# fair hair

Organism: Homo sapiens
Source: Harmonizome dataset HPO Gene-Disease Associations
Set type: phenotype
Association: gene-phenotype associations by mapping disease genes to disease phenotypes
Measurement: association by data aggregation

A lesser degree of hair pigmentation than would otherwise be expected. (Human Phenotype Ontology, HP_0002286)

Genes (13):
- AP3B1 (adaptor related protein complex 3 subunit beta 1)
- CDKL5 (cyclin dependent kinase like 5)
- ESCO2 (establishment of sister chromatid cohesion N-acetyltransferase 2)
- LPAR6 (lysophosphatidic acid receptor 6)
- MECP2 (methyl-CpG binding protein 2)
- PAH (phenylalanine hydroxylase)
- PDE4D (phosphodiesterase 4D)
- RMRP (RNA component of mitochondrial RNA processing endoribonuclease)
- SLC17A5 (solute carrier family 17 member 5)
- TP63 (tumor protein p63)
- UBE3A (ubiquitin protein ligase E3A)
- UBR1 (ubiquitin protein ligase E3 component n-recognin 1)
- UROC1 (urocanate hydratase 1)

Link: http://compbio.charite.de/hpoweb/showterm?id=HP:0002286
